Organism: Mus musculus
Source: Gene Ontology annotations
Aspect: biological process
Evidence codes: IEA electronic annotation

Genes annotated directly (1):
- Srr (serine racemase): involved in, IEA

GO term: response to ketamine
Any process that results in a change in state or activity of a cell or an organism (in terms of movement, secretion, enzyme production, gene expression, etc.) as a result of a ketamine stimulus.
Identifier: GO:1901986
Parent terms: is a response to ketone; is a response to nitrogen compound
